Fibronectin matrix formation
Homo sapiens, miEAA, miRPathDB Reactome mature

microRNAs (1):
hsa-miR-29a-3p
